Organism: Macaca mulatta
Source: Gene Ontology annotations
Aspect: molecular function
Evidence codes: IEA electronic annotation

Genes annotated directly (1):
- DHX9: enables, IEA

GO term: 3'-5' DNA/RNA helicase activity
Unwinding of a DNA/RNA duplex in the 3' to 5' direction, driven by ATP hydrolysis.
Identifier: GO:0033679
Synonyms: 3' to 5' DNA/RNA helicase activity; ATP-dependent 3' to 5' DNA/RNA helicase activity; ATP-dependent 3'-5' DNA/RNA helicase activity
Parent terms: is a DNA/RNA helicase activity
